Organism: Homo sapiens
Source: miEAA, NPInter precursor

microRNAs (3):
- hsa-mir-137
- hsa-mir-24-1
- hsa-mir-32

microRNA set: PRUNE
